Organism: Caenorhabditis elegans
Source: WormEnrichr library PPI Hubs BioGRID 2018
Set type: interaction partners of the named gene

Genes (40):
- rps-7 (Small ribosomal subunit protein eS7)
- kreg-1 (Protein kreg-1)
- Y65B4A.7 (LIM zinc-binding domain-containing protein)
- crim-1 (Cysteine-rich motor neuron 1 protein;Cysteine-rich motor neuron 1 protein-like)
- W03G1.5 (PB1 domain-containing protein)
- F16B4.5 (Heterogeneous nuclear ribonucleoprotein A1)
- K08E7.5 (Mucin-5AC;Prion-like-(Q/N-rich)-domain-bearing protein)
- K07C11.7 (Calcineurin-like phosphoesterase domain-containing protein;UPF0046 protein K07C11.7)
- ZK849.1 (PDZ domain-containing protein)
- T21B6.3 (Apple domain-containing protein)
- Y69H2.3 (Follistatin-like domain-containing protein;TIL domain-containing protein)
- cyk-4 (Rac GTPase-activating protein 1)
- F56B3.2 (EB domain-containing protein)
- Y39B6A.1 (Histidine-rich glycoprotein-like)
- adt-2 (A disintegrin and metalloproteinase with thrombospondin motifs adt-2;Peptidase M12B domain-containing protein)
- elo-6 (Long chain fatty acid elongase 6)
- F30H5.3 (BPTI/Kunitz inhibitor domain-containing protein)
- vdac-1 (putative voltage-dependent anion-selective channel)
- R02F11.1 (CC domain-containing protein)
- idpb-4 (Intrinsically Disordered Protein, class B)
- scrm-1 (Phospholipid scramblase)
- Y64G10A.7 (Multiple epidermal growth factor-like domains protein 6)
- Y69H2.10 (TIL domain-containing protein)
- abu-14 (Activated in Blocked Unfolded protein response)
- mig-6 (Papilin)
- act-1 (Actin-1)
- gip-1 (Gamma tubulin complex component protein N-terminal domain-containing protein;Gamma-tubulin complex component)
- ces-1 (C2H2-type domain-containing protein)
- B0507.1 (EB domain-containing protein)
- lon-1 (Protein lon-1;SCP domain-containing protein)
- tatn-1 (Tyrosine aminotransferase)
- nlp-101 (Neuropeptide-Like Protein)
- tyr-4 (ShKT domain-containing protein)
- T22F7.3 (BPTI/Kunitz inhibitor domain-containing protein)
- hpo-34 (Protein kinase domain-containing protein;ZM domain-containing protein)
- crmb-1 (Serine/threonine-protein kinase)
- F53A9.1 (Spore coat protein)
- tyr-1 (Putative tyrosinase-like protein tyr-1)
- F23B12.4 (Reelin domain-containing protein;ShKT domain-containing protein)
- F54B11.7 (CCHC-type domain-containing protein)

Set: crm-1
